microRNA: hsa-miR-6516-5p
Species: Homo sapiens
Database: DIANA-TarBase v9

Targets supported by HITS-CLIP (214):
EIF3M SFXN1 RNF130 MYT1L TMPO AUTS2 G3BP2 TBPL1 RELA DNM1L EIF1 ATP6V1A PALS2 MEGF9 TSPAN3 LRRC7 CPLANE1 KMT2D GLG1 NAV3 SF3B1 PLEC DNM2 KIF18B SUB1
RNF144A EFNB3 BCL9 LDLR EIF4G2 ENSG00000284969 SPATS2L PRR14L NSD2 POGZ USP7 AHSA1 MICU3 IGSF3 POU2F1 BOD1 FEM1B MTHFD2 SDK2 ETV1 HUWE1 SPRED1 ELMOD1 ENC1 PON2
NSD1 SCYL2 ATP5F1A CAB39 DDX5 PTGR1 MIEF2 CNBP KATNAL1 AAAS ZBTB4 CHTOP FAM168A MYCBP2 ZNF462 SOD2 PRPF6 PBRM1 IRF2BPL MTREX FHL1 TAOK1 FBXO45 PNN WASF1
RCOR1 WBP11 HSP90AB1 PKD1 VDAC2 SMARCA2 GYS1 PRKDC CALM3 ARF3 RORB RASA2 NBEA PSAP NR2C2 PROK2 RAD21 FLRT2 GOLGA4 RORA RUNX1T1 USP38 DIP2C ZBTB18 PRKG1
TRIL FOXG1 PHIP TSPAN2 SCD5 POLE4 ARID5B RBM14 CALM1 SPRY4 TCOF1 ZMYM2 ACVR2B HSPA12A CTNND2 ARL13B NFIB SND1 HNRNPAB ZBTB10 VCAN MAP1B SNN PPARGC1B NEUROD6
ENSG00000268400 YME1L1 TNPO1 DICER1 GORASP2 KLF12 SACM1L THAP11 PUM2 HNRNPH3 RBM41 KMT5B STXBP2 MN1 MMADHC SRPRA EP400 DCHS1 UCK2 ETNK2 CTNNB1 SASH1 HUS1 PTPN5 ADNP
BACH2 SHANK2 INSM1 SYNRG APPBP2 NCKAP1 AGO2 YWHAZ NOL4 NOCT ZFAND5 KRR1 NUP98 AKR7A2 PRRC2B LONRF1 KIF3A LDHA THRAP3 MKNK2 ST8SIA4 TAGLN2 REEP1 PDS5A WBP1L
SALL1 CELF2 ZMPSTE24 TNRC18 ZHX1 ARHGAP5 PTOV1 SEPTIN10 YTHDF1 TANC2 RBM14-RBM4 SMC3 JUN SETD2 EIF3B CDH11 CLPX MYO1C MTIF3 IPO5 ABLIM1 PNRC1 BICD2 MAP3K1 PDHX
ECD MMACHC SPTBN1 PABPC1 CD59 LPGAT1 ADGRV1 NHLRC2 BBS2 RHOA WDR75 BCL11B DDX17 FOXP1
